# SUMO-ubiquitin ligase activity

Organism: Mus musculus
Source: Gene Ontology annotations
Aspect: molecular function
Evidence codes: IEA electronic annotation; ISO sequence orthology

Isoenergetic transfer of SUMO from one protein to an existing ubiquitin chain via the reaction X-ubiquitin + Y-ubiquitin = Y-ubiquitin-ubiquitin + X, where both the X-ubiquitin and Y-ubiquitin-ubiquitin linkages are thioester bonds between the C-terminal glycine of ubiquitin and a sulfhydryl side group of a cysteine residue.

Genes annotated directly (1):
- Trim60 (tripartite motif-containing 60): enables, IEA; ISO

Identifier: GO:0140082
Parent terms: is a SUMO ligase activity
